Organism: Homo sapiens
Source: GenCC gene-disease validity submissions

Genes (2):
- GATA4 (GATA binding protein 4): supportive (autosomal dominant, Orphanet) PMID:17643447 PMID:18672102
- GATA6 (GATA binding protein 6): supportive (autosomal dominant, Orphanet) PMID:20581743

Disease: complete atrioventricular canal-ventricle hypoplasia syndrome
Identifier: MONDO:0020407
